Organism: Rattus norvegicus
Source: Rat Genome Database disease ontology annotations
Evidence codes: ISO sequence orthology

Genes annotated directly (2):
- Riok3 (RIO kinase 3): ISO from ClinVar PMID:25741868
- Sqstm1 (sequestosome 1): ISO from OMIM; ISO from ClinVar PMID:11473345

Disease: neurodegeneration with ataxia, dystonia, and gaze palsy, childhood-onset
A neurodegenerative disease that is characterized by onset of gait ataxia, cognitive decline, and gaze palsy in the first or second decades and that has material basis in homozygous mutation in the SQSTM1 gene on chromosome 5q35.
Identifier: DOID:0081364
Synonyms: NADGP
Parent terms: is a neurodegenerative disease
